Set: hemangioma of lung
Species: Homo sapiens
Database: Harmonizome dataset DISEASES Text-mining Gene-Disease Association Evidence Scores
Set type: disease
Association: gene-disease associations from automated text-mining of biomedical literature
Measurement: association by text-mining

Genes (30):
- NKX2-1 (NK2 homeobox 1)
- SFTPB (surfactant protein B)
- SYP (synaptophysin)
- CHGA (chromogranin A)
- PGK1 (phosphoglycerate kinase 1)
- CTNND1 (catenin delta 1)
- KRT7 (keratin 7)
- F8 (coagulation factor VIII)
- SLC2A1 (solute carrier family 2 member 1)
- NAPSA (napsin A aspartic peptidase)
- CALB2 (calbindin 2)
- PRIMA1 (proline rich membrane anchor 1)
- CDH1 (cadherin 1)
- KRT5 (keratin 5)
- AXIN1 (axin 1)
- ANOS1 (anosmin 1)
- HOXD9 (homeobox D9)
- CD34 (CD34 molecule)
- AR (androgen receptor)
- SMUG1 (single-strand-selective monofunctional uracil-DNA glycosylase 1)
- FOXM1 (forkhead box M1)
- ENO2 (enolase 2)
- PTGER4 (prostaglandin E receptor 4)
- NCAM1 (neural cell adhesion molecule 1)
- SERPINA1 (serpin family A member 1)
- RASSF1 (Ras association domain family member 1)
- TAP1 (transporter 1, ATP binding cassette subfamily B member)
- HBA1 (hemoglobin subunit alpha 1)
- CALCA (calcitonin related polypeptide alpha)
- HBA2 (hemoglobin subunit alpha 2)
